Organism: Xenopus tropicalis
Source: Gene Ontology annotations
Aspect: molecular function
Evidence codes: IBA biological aspect of ancestor; IEA electronic annotation

Genes annotated directly (2):
- coasy (Coenzyme A synthase): enables, IEA; IBA
- dcakd: enables, IEA; IBA

GO term: dephospho-CoA kinase activity
Catalysis of the reaction: 3'-dephospho-CoA + ATP = ADP + CoA + 2 H+.
Identifier: GO:0004140
Parent terms: is a kinase activity; is a phosphotransferase activity, alcohol group as acceptor
